Organism: Xenopus tropicalis
Source: Gene Ontology annotations
Aspect: cellular component
Evidence codes: IBA biological aspect of ancestor; IEA electronic annotation; ISS sequence or structural similarity

Genes annotated directly (8):
- cnot1: part of, ISS
- cnot10: part of, IEA
- cnot11: part of, IEA; IBA
- cnot4: part of, IEA; IBA
- cnot6l: part of, IBA
- cnot7: part of, IEA; ISS
- cnot8: part of, IEA
- cpeb3 (cytoplasmic polyadenylation element binding protein 3): part of, ISS

Further genes annotated to more specific terms (3):
cnot2, cnot3, cnot9

GO term: CCR4-NOT complex
The Ccr4-Not complex is an eukaryotically conserved deadenylase that can initiate cytoplasmic mRNA decay, and reduce translation by releasing poly(A)-binding protein (Pab1/PABPC1). Ccr4-Not contains seven core subunits, including two poly(A)-specific exonucleases, Ccr4/CNOT6/CNOT6L and Caf1/Pop2/CNOT7/CNOT8.
Identifier: GO:0030014
Parent terms: is a intracellular protein-containing complex
Child terms with annotated genes: CCR4-NOT core complex (5)
